Gene group: Site 2 peptidases (S2P)
Species: Drosophila melanogaster
Database: FlyBase gene groups
Identifier: FBgg0001419
Parent terms: subgroup of Metallopeptidases (MPEPT)

Members (1):
- S2P (site-2 protease)
